LATS2 (large tumor suppressor kinase 2)
Homo sapiens, KEA3, PTMsigDB library

Content: substrates from PTMsigDB

Substrates (10):
- ABL1 (ABL proto-oncogene 1, non-receptor tyrosine kinase)
- AMOT (angiomotin)
- AMOTL2 (angiomotin like 2)
- CDC26 (cell division cycle 26)
- CDKN1A (cyclin dependent kinase inhibitor 1A)
- INCENP (inner centromere protein)
- KIF23 (kinesin family member 23)
- SNAI1 (snail family transcriptional repressor 1)
- YAP1 (Yes1 associated transcriptional regulator)
- YWHAG (tyrosine 3-monooxygenase/tryptophan 5-monooxygenase activation protein gamma)
